Egr2 (early growth response 2)
Rattus norvegicus, ChIP-Atlas target genes

Method: ChIP-seq peaks within 1 kb of the transcription start site, averaged over public experiments; at most 1,000 genes are listed

Genes ranked by mean peak score (294):
Uso1, Snx18, Frmd6, Vamp3, Fzr1, Crebrf, Lysmd3, Dnaaf5, Gne, Traf4, Hapstr1, Faf1, Skic2, Nelfe, Cldnd1, Rbbp7, Ube3a, Pkd1, Ddx5, Cep95, Slc9a3, Orc4, Clic4, Qtman, LOC499584,
Dpy19l4, Pik3r3, Chn2, Gsk3b, Aftph, Arhgap39, Leprot, Rrp9, Parp3, Crot, Drap1, Bles03, Kdm4c, Hexim1, Disp2, Micu1, Plekha4, Aaas, Gclc, Amdhd2, Rbm4b, Tmpo, Crtc1, Jund, Riok1,
Cage1, Maml3, Fntb, B4galt7, Mnt, Hist2h2aa3, Fbxo31, Itgb8, Phf13, Lcmt1, Eif3c, Sec61a2, Inpp5k, Kmt5b, Prkdc, Mcm4, Psmd12, Sgtb, Sf1, Nln, Zfyve21, Sumo3, Rps6ka5, Kdm2a, Ctcf,
Mypop, Hmgn2, Entrep3, Fnta, Rgl1, Arpc5, Lmln, Vps9d1, Mmp17, Btg1, Lrrc42, Klhl21, Ift25, H4c14, Klhl20, B3galnt2, Tpt1, Prpf4b, Setd5, Mettl18, Firrm, Rimoc1, Erf, Dusp15, Rapgef6,
Oxct1, Gnai3, Unc5b, Txnrd2, Tigd2, Comt, Atp6v1b2, Usp28, Sdhc, Thap4, Tgif2, Itsn1, Cryzl1, Nptn, Mob1b, Matr3, Hmgcr, Snx30, Sqstm1, Mtmr1, Cep120, Actr3, P4ha1, Klf6, Zfp91,
Ikzf5, Acadsb, Cnp, Psma2, Mrpl32, Gtf2a1, Tmem250, Prkaca, Ephb1, Ppp3ca, Myo9b, Haus8, Amotl2, Ppp1cb, Srgap1, Ust, Tmf1, Usp4, Snx8, Ptbp1, Phka1, Nmt2, Ipo9, Amacr, Tpcn2,
Csnk1g2, Strn3, Ap4s1, Sugp1, Mau2, Htra2, Dnai4, Aup1, Zfp706, Strn, Nedd9, Vps18, Vamp4, Ulk2, Slc26a8, Mapk14, Atp6v1c1, Shisa4, Polr1h, Cul5, Sqle, Rab6a, Ppif, Myl12b, Mybl2,
Lmbrd1, Hsd17b11, Rnaseh2b, Rad50, Rab20, Ddx20, Cacng2, Rpl27a, Dstyk, Nfat5, Hsp90ab1, Fxn, Adss2, Sec22b, Slf2, Chlsn, Gpr155, Cenps, Xpc, Uspl1, Unc50, Qser1, Lsm3, Coa5, Clybl,
Slc16a1, Slc48a1, Mettl9, Polr3f, Polg2, Nagk, Mob3a, Mme, Map7d1, Cpt2, Ppp1r12b, Actr1b, Emid1, Edc4, Wipi2, Tle1, Kansl3, Stxbp3, Ptcd2, Mrps27, Il17rd, Nvl, Manf, Ythdf3, Klhdc10,
Xrn1, Slc5a6, Eloa, Atraid, Vta1, Ptpn2, Mmaa, Cnbp, Ppm1d, Nhej1, Zmym6, Kctd11, Fus, Fam168a, Marchf6, Fundc1, Arl5b, Utp23, Trak2, Stradb, Pomp, Kcna10, Sardh, Pan2, Afg2a,
Nudt6, Lnpep, Fscn1, Inip, Hspa2, Daglb, Rps12l4, Msantd5, Fam89b, Arl1, Pus10, Pex13, Nuf2, Slc35e3, Metrnl, Cep295, H1f0, Rpap2, Gmcl1, Glmn, Ddx41, Acp2, Sppl2a, Sod2, Atp2c1,
Tmed7, Rnf123, Eif1a, Ltbr, Hs6st1, Denr, Prpsap2, Zkscan3, Mrps18c, Helq, Bltp3b, Stox2, Eepd1, Abhd5, Ubl3, Rere, Dnaaf9, Eci2, Mcm2
